Organism: Rattus norvegicus
Source: Rat Genome Database, Mammalian Phenotype annotations

Genes whose perturbation gives this phenotype (5):
- Sod3 (superoxide dismutase 3): PMID:24322611
- Htr7 (5-hydroxytryptamine receptor 7): PMID:31125292
- Mc4r (melanocortin 4 receptor): PMID:24400148
- Shc1 (SHC adaptor protein 1): PMID:27270176
- Rarres2 (retinoic acid receptor responder 2): PMID:29906243

Phenotype: increased vasoconstriction
greater ability to constrict the nonstriated, involuntary muscle tissue of the blood vessels
Identifier: MP:0003025
Synonyms: increased vascular smooth muscle contraction
Parent terms: is a abnormal vasoconstriction
